# bent posture decreased

Organism: Caenorhabditis elegans
Source: WormBase phenotype annotations

Animals exhibit decreased posture eccentricity (measure of circularity) or the mean number (and/or standard deviation) of instantaneous body bends.

Genes whose perturbation gives this phenotype (1):
- snf-2 (Transporter): (allele) WBPaper00043908

Identifier: WBPhenotype:0002343
Parent terms: is a bent posture variant
